Aortic Aneurysm, Abdominal
Homo sapiens, Enrichr library PhenGenI Association 2021

Set type: genes mapped to variants associated with a trait
Resource: https://www.ncbi.nlm.nih.gov/gap/phegeni

Genes (22):
ANKRD44 ANKRD44-IT1 CDKN2B-AS1 CELSR2 DAB2IP ERG FBN1 FERMT1 FTH1P7 GDF7 IL6R LDAH LDLR LINC00540 LRP1 LRRN4 PCIF1 PROX1 PSRC1 RPS4XP18 SMYD2 UBE2CP2
